# fumarate transmembrane transporter activity

Organism: Bos taurus
Source: Gene Ontology annotations
Aspect: molecular function
Evidence codes: IEA electronic annotation

Enables the transfer of fumarate from one side of a membrane to the other. Fumarate is a key intermediate in metabolism and is formed in the TCA cycle from succinate and converted into malate.

Genes annotated directly (1):
- SLC13A2 (solute carrier family 13 member 2): enables, IEA

Identifier: GO:0015138
Parent terms: is a C4-dicarboxylate transmembrane transporter activity
